# GO0008156 negative regulation of dna replication

Organism: Rattus norvegicus
Source: miEAA, miRWalk GO mature

microRNAs (5):
rno-miR-30d-5p rno-miR-30a-5p rno-miR-30c-5p rno-miR-30e-5p rno-miR-30b-5p
